DGCR8 (Homo sapiens): relations recorded in curated interaction databases

DGCR8 interacts with AATF (BioGRID) [PMID 33961781]; ABT1 (BioGRID) [PMID 33961781]; AKR7L (BioGRID) [PMID 33961781]; APOBEC3F (BioGRID) [PMID 33961781]; APP (BioGRID) [PMID 21832049]; ARL14 (BioGRID) [PMID 35844135]; ATF1 (BioGRID) [PMID 17765891]; BEND7 (IntAct/BioGRID) [PMID 28514442]; BMI1 (BioGRID) [PMID 24457600]; BMS1 (BioGRID) [PMID 33961781]; BRIX1 (IntAct/BioGRID) [PMID 28514442, 33961781]; C7orf50 (BioGRID) [PMID 33961781]; CCDC137 (IntAct/BioGRID) [PMID 28514442, 33961781]; CCDC59 (BioGRID) [PMID 33961781]; CCDC86 (BioGRID) [PMID 33961781]; CDK12 (BioGRID) [PMID 33961781]; CDKN2A (BioGRID) [PMID 24778252]; CDT1 (BioGRID) [PMID 22939629]; CENPC (IntAct/BioGRID) [PMID 28514442, 33961781]; CENPH (IntAct/BioGRID) [PMID 28514442]; CENPI (IntAct/BioGRID) [PMID 28514442, 33961781]; CENPN (IntAct/BioGRID) [PMID 28514442, 33961781]; CENPO (IntAct/BioGRID) [PMID 28514442]; CENPQ (IntAct/BioGRID) [PMID 28514442, 33961781]; CENPU (IntAct/BioGRID) [PMID 28514442, 33961781].
DGCR8 interacts with CHEK1 (BioGRID) [PMID 34188037]; CTCF (IntAct/BioGRID) [PMID 28514442]; CTR9 (IntAct/BioGRID) [PMID 26496610]; CUL3 (IntAct/BioGRID) [PMID 21145461]; DDA1 (BioGRID) [PMID 37689310]; DDB1 (BioGRID) [PMID 34188037]; DDX10 (IntAct/BioGRID) [PMID 28514442]; DDX17 (IntAct/DIP/BioGRID) [PMID 17765891, 19626115, 24581491]; DDX18 (IntAct/BioGRID) [PMID 28514442]; DDX24 (IntAct/BioGRID) [PMID 28514442, 33961781]; DDX27 (IntAct/BioGRID) [PMID 28514442, 33961781]; DDX31 (IntAct/BioGRID) [PMID 28514442, 33961781]; DDX5 (DIP/BioGRID) [PMID 17765891, 19626115]; DDX50 (BioGRID) [PMID 33961781]; DDX54 (IntAct/BioGRID) [PMID 28514442, 33961781]; DDX56 (IntAct/BioGRID) [PMID 28514442, 33961781]; DHX30 (IntAct/BioGRID) [PMID 28514442]; DHX40 (BioGRID) [PMID 34079125]; DHX9 (BioGRID) [PMID 17765891]; DKC1 (IntAct/BioGRID) [PMID 28514442, 33961781]; DNTTIP2 (IntAct/BioGRID) [PMID 28514442]; DROSHA (BIND/IntAct/DIP/BioGRID) [PMID 15531877, 15574589, 15589161, 17765891, 19626115, 22222205 and 8 more]; EEF1D (IntAct) [PMID 20195357]; EPB41L4B (BioGRID) [PMID 33961781]; EPB41L5 (BioGRID) [PMID 33961781].
DGCR8 interacts with ERH (BioGRID) [PMID 24778252, 33961781]; ESR1 (IntAct/BioGRID) [PMID 31527615]; ESR2 (BioGRID) [PMID 29509190]; EWSR1 (BioGRID) [PMID 24999758]; FANCI (IntAct/BioGRID) [PMID 26496610]; FBLN5 (BioGRID) [PMID 33961781]; FCF1 (IntAct/BioGRID) [PMID 28514442]; FEN1 (BioGRID) [PMID 34188037]; FGFBP1 (BioGRID) [PMID 33961781]; FLII (BioGRID) [PMID 22939629]; FTSJ3 (IntAct/BioGRID) [PMID 28514442, 33961781]; FUS (BioGRID) [PMID 17765891]; GLYR1 (IntAct/BioGRID) [PMID 28514442, 33961781]; GNL2 (IntAct/BioGRID) [PMID 28514442, 33961781]; GPATCH4 (BioGRID) [PMID 33961781]; GTPBP4 (IntAct/BioGRID) [PMID 28514442, 33961781]; GZF1 (BioGRID) [PMID 33961781]; H2AC21 (IntAct/BioGRID) [PMID 28514442, 33961781]; HERC5 (IntAct/BioGRID) [PMID 28514442]; HIF1A (IntAct) [PMID 26766590]; HNRNPH1 (BioGRID) [PMID 17765891]; HNRNPR (BioGRID) [PMID 17765891]; HNRNPU (BioGRID) [PMID 17765891]; HNRNPUL1 (IntAct/BioGRID) [PMID 26496610]; HP1BP3 (BioGRID) [PMID 33961781].
DGCR8 interacts with HSPA5 (BioGRID) [PMID 17765891]; HSPA8 (BioGRID) [PMID 17765891]; ILF3 (BioGRID) [PMID 17765891, 33961781]; IMP4 (BioGRID) [PMID 33961781]; ITGB3BP (IntAct/BioGRID) [PMID 28514442]; KCTD5 (BioGRID) [PMID 33961781]; KHSRP (IntAct/DIP/BioGRID) [PMID 19458619, 29020972]; KIF11 (IntAct/BioGRID) [PMID 26496610]; KIF15 (IntAct/BioGRID) [PMID 26496610]; KLF8 (IntAct/BioGRID) [PMID 26496610]; KNOP1 (IntAct/BioGRID) [PMID 28514442, 33961781]; LARP1 (IntAct/BioGRID) [PMID 28514442]; LARP1B (IntAct/BioGRID) [PMID 28514442, 33961781]; LUC7L (BioGRID) [PMID 33961781]; MAGEB2 (BioGRID) [PMID 33961781]; MAK16 (IntAct/BioGRID) [PMID 28514442, 33961781]; MAPK1 (BioGRID) [PMID 24778252]; MAPRE2 (BioGRID) [PMID 22939629]; MAPT (IntAct) [PMID 35063084]; MDC1 (IntAct/BioGRID) [PMID 29656893, 34188037]; MECP2 (IntAct/BioGRID) [PMID 28514442, 33961781]; MEOX2 (IntAct/BioGRID) [PMID 25416956]; METTL3 (BioGRID) [PMID 35907010]; MIR663A (BioGRID) [PMID 35907010]; MOV10 (IntAct/BioGRID) [PMID 28514442, 33961781].
DGCR8 interacts with MPHOSPH10 (IntAct/BioGRID) [PMID 28514442, 33961781]; MSH2 (BioGRID) [PMID 34188037]; MSH6 (BioGRID) [PMID 34188037]; MYBBP1A (BioGRID) [PMID 33961781]; MYC (BioGRID) [PMID 36424410]; MYCN (BioGRID) [PMID 35013218]; NAT10 (BioGRID) [PMID 22939629]; NCL (BioGRID) [PMID 17765891]; NGDN (BioGRID) [PMID 33961781]; NIFK (IntAct/BioGRID) [PMID 28514442, 33961781]; NIP7 (BioGRID) [PMID 33961781]; NKRF (BioGRID) [PMID 33961781]; NLRP7 (BioGRID) [PMID 33838681]; NMNAT1 (IntAct/BioGRID) [PMID 28514442, 33961781]; NOC2L (BioGRID) [PMID 33961781]; NOC3L (IntAct/BioGRID) [PMID 28514442, 33961781]; NOL10 (IntAct/BioGRID) [PMID 28514442]; NOP16 (BioGRID) [PMID 33961781]; NOP2 (IntAct/BioGRID) [PMID 28514442, 33961781]; NOP53 (BioGRID) [PMID 33961781]; NOP56 (BioGRID) [PMID 33961781]; NR2E1 (BioGRID) [PMID 26965827]; NSA2 (IntAct/BioGRID) [PMID 28514442, 33961781]; NSD2 (IntAct/BioGRID) [PMID 28514442, 33961781]; NVL (IntAct/BioGRID) [PMID 28514442, 33961781].
DGCR8 interacts with OASL (BioGRID) [PMID 33961781]; PABPC4L (IntAct/BioGRID) [PMID 28514442, 33961781]; PAK1IP1 (IntAct/BioGRID) [PMID 28514442, 33961781]; PARP1 (BioGRID) [PMID 34188037]; PCNA (BioGRID) [PMID 34188037]; PINX1 (IntAct/BioGRID) [PMID 28514442]; PLEK2 (BioGRID) [PMID 22939629]; POP1 (IntAct/BioGRID) [PMID 28514442]; PPAN (BioGRID) [PMID 33961781]; PRDM15 (BioGRID) [PMID 33961781]; PRKDC (BioGRID) [PMID 34188037]; PRKRA (IntAct/BioGRID) [PMID 28514442, 33961781]; PRMT1 (BioGRID) [PMID 24778252]; PRMT3 (HPRD) [PMID 15574589]; PRPF19 (BioGRID) [PMID 34188037]; PRPF4 (BioGRID) [PMID 22939629]; PUM3 (IntAct/BioGRID) [PMID 28514442, 33961781]; PURA (BioGRID) [PMID 33961781]; PYCR3 (BioGRID) [PMID 24778252]; RAE1 (BioGRID) [PMID 24778252]; RALY (IntAct/BioGRID) [PMID 28514442, 33961781]; RBM19 (BioGRID) [PMID 33961781]; RBM28 (IntAct/BioGRID) [PMID 28514442, 33961781]; RBM34 (BioGRID) [PMID 33961781]; RBMX2 (BioGRID) [PMID 33961781].
DGCR8 interacts with REPIN1 (IntAct/BioGRID) [PMID 28514442, 33961781]; REXO4 (IntAct/BioGRID) [PMID 28514442, 33961781]; RIGI (BioGRID) [PMID 32513696]; RNF168 (BioGRID) [PMID 34188037]; RNF8 (BioGRID) [PMID 34188037]; RPA1 (BioGRID) [PMID 34188037]; RPF1 (BioGRID) [PMID 33961781]; RPF2 (IntAct/BioGRID) [PMID 28514442, 33961781]; RPL10A (IntAct/BioGRID) [PMID 28514442]; RPL13A (BioGRID) [PMID 33961781]; RPL17 (IntAct/BioGRID) [PMID 28514442, 33961781]; RPL23A (BioGRID) [PMID 33961781]; RPL26L1 (IntAct/BioGRID) [PMID 28514442, 33961781]; RPL3 (BioGRID) [PMID 33961781]; RPL36AL (BioGRID) [PMID 33961781]; RPL4 (BioGRID) [PMID 33961781]; RPL7A (IntAct/BioGRID) [PMID 28514442]; RPL7L1 (BioGRID) [PMID 33961781]; RPLP2 (IntAct/BioGRID) [PMID 28514442, 33961781]; RPRD2 (BioGRID) [PMID 22939629]; RPS13 (IntAct/BioGRID) [PMID 28514442, 33961781]; RPS4Y2 (BioGRID) [PMID 33961781]; RPS8 (IntAct/BioGRID) [PMID 28514442]; RRP1 (BioGRID) [PMID 33961781]; RRP15 (BioGRID) [PMID 33961781].
DGCR8 interacts with RRP1B (BioGRID) [PMID 33961781]; RRP8 (IntAct/BioGRID) [PMID 28514442, 33961781]; RRS1 (BioGRID) [PMID 33961781]; RSL24D1 (BioGRID) [PMID 33961781]; SHQ1 (IntAct/BioGRID) [PMID 28514442, 33961781]; SLITRK2 (BioGRID) [PMID 33961781]; SMC6 (IntAct/BioGRID) [PMID 26496610]; SNRNP70 (BioGRID) [PMID 29802200]; SOX2 (BioGRID) [PMID 34732716]; SPTY2D1 (IntAct/BioGRID) [PMID 28514442]; SREK1 (BioGRID) [PMID 33961781]; SRPK1 (IntAct/BioGRID) [PMID 23602568, 28514442, 33961781]; SRPK2 (BioGRID) [PMID 23602568, 33961781]; SRSF6 (BioGRID) [PMID 33961781]; STAU1 (BioGRID) [PMID 33961781]; STAU2 (IntAct/BioGRID) [PMID 28514442, 33961781]; SURF6 (IntAct/BioGRID) [PMID 28514442, 33961781]; SYN1 (IntAct/BioGRID) [PMID 26496610]; TENT4B (IntAct/BioGRID) [PMID 28514442, 33961781]; TENT5A (IntAct/BioGRID) [PMID 26496610]; TERF2IP (BioGRID) [PMID 34079125]; TFG (IntAct/BioGRID) [PMID 26496610]; TIPARP (BioGRID) [PMID 35439318]; TLN2 (IntAct/BioGRID) [PMID 26496610]; TP53 (DIP/BioGRID) [PMID 19626115, 34188037].
DGCR8 interacts with TP53BP1 (IntAct/BioGRID) [PMID 29656893]; TRIM56 (BioGRID) [PMID 33961781]; TTF1 (IntAct/BioGRID) [PMID 28514442, 33961781]; TUT7 (BioGRID) [PMID 33961781]; U2AF2 (BioGRID) [PMID 33961781]; UBE2O (BioGRID) [PMID 34921745]; UPF1 (IntAct/BioGRID) [PMID 28514442, 33961781]; USP36 (BioGRID) [PMID 34188037]; USP51 (BioGRID) [PMID 34188037]; UTP23 (IntAct/BioGRID) [PMID 28514442]; UTP3 (BioGRID) [PMID 33961781]; WDR12 (IntAct/BioGRID) [PMID 28514442]; WDR74 (BioGRID) [PMID 33961781]; WWP2 (BioGRID) [PMID 31048545]; XRCC5 (BioGRID) [PMID 34188037]; XRCC6 (BioGRID) [PMID 34188037]; ZBTB48 (IntAct/BioGRID) [PMID 28514442, 33961781]; ZC3H10 (BioGRID) [PMID 33961781]; ZC3HAV1 (IntAct/BioGRID) [PMID 28514442, 33961781]; ZCCHC7 (IntAct/BioGRID) [PMID 28514442]; ZFP62 (IntAct/BioGRID) [PMID 28514442, 33961781]; ZNF189 (IntAct/BioGRID) [PMID 28514442, 33961781]; ZNF22 (IntAct/BioGRID) [PMID 28514442, 33961781]; ZNF324B (IntAct/BioGRID) [PMID 28514442, 33961781]; ZNF483 (IntAct/BioGRID) [PMID 28514442, 33961781].
DGCR8 interacts with ZNF512 (BioGRID) [PMID 33961781]; ZNF624 (BioGRID) [PMID 33961781]; ZNF646 (IntAct/BioGRID) [PMID 28514442]; ZNF668 (IntAct/BioGRID) [PMID 28514442, 33961781]; ZNF689 (IntAct/BioGRID) [PMID 28514442, 33961781]; ZNF7 (IntAct/BioGRID) [PMID 28514442, 33961781]; ZNF70 (IntAct/BioGRID) [PMID 28514442, 33961781]; ZNF770 (BioGRID) [PMID 33961781]; ZNF771 (IntAct/BioGRID) [PMID 28514442, 33961781]; ZNF777 (IntAct/BioGRID) [PMID 28514442, 33961781]; ZNF800 (IntAct/BioGRID) [PMID 28514442, 33961781]; ZRANB1 (BioGRID) [PMID 35944360]; ZWINT (IntAct/BioGRID) [PMID 26496610].
DGCR8 is affected by heme (IntAct) [PMID 14681455, 15574589, 24581491].
DGCR8 is in a complex with DDX1 (CORUM) [PMID 15531877]; DDX17 (CORUM) [PMID 15531877, 17765891]; DDX3X (CORUM) [PMID 15531877]; DDX5 (CORUM) [PMID 15531877, 17765891]; DHX15 (CORUM) [PMID 15531877]; DHX9 (CORUM) [PMID 17765891]; DROSHA (IntAct/CORUM) [PMID 14681455, 15531877, 15574589, 17765891, 24581491]; EWSR1 (CORUM) [PMID 15531877]; FUS (CORUM) [PMID 15531877, 17765891]; HNRNPDL (CORUM) [PMID 15531877]; HNRNPH1 (CORUM) [PMID 15531877, 17765891]; HNRNPM (CORUM) [PMID 15531877]; HNRNPR (CORUM) [PMID 17765891]; HNRNPU (CORUM) [PMID 15531877, 17765891]; HNRNPUL1 (CORUM) [PMID 15531877]; HSPA5 (CORUM) [PMID 17765891]; ILF2 (CORUM) [PMID 15531877]; ILF3 (CORUM) [PMID 15531877, 17765891]; NCL (CORUM) [PMID 17765891]; RALY (CORUM) [PMID 15531877]; SRPK1 (CORUM) [PMID 15531877]; TAF15 (CORUM) [PMID 15531877]; TARDBP (CORUM) [PMID 15531877].